# guanyl nucleotide binding

Organism: Danio rerio
Source: Gene Ontology annotations
Aspect: molecular function
Evidence codes: IEA electronic annotation

Binding to a guanyl nucleotide, consisting of guanosine esterified with (ortho)phosphate.

Genes annotated directly: enables, IEA (13):
gna15.1 gna11b gna11a gna12b gna15.4 gna15.2 gna15.3 gnat2 gnaq gnas gna14a gnal2 gnaz

Further genes annotated to more specific terms (291):
adss1, adss2, adss2l, agap1, agap2, agap3, arf5, arfrp1, arhgap35a, arhgap35b, arhgap5, arl10, arl13a, arl13b, arl14, arl15a, arl15b, arl16, arl3a, arl3b, arl5a, arl6, arl8a, arl8ba, arl8bb,
atl1, bms1, cdc42l2, cnga1a, cnga3a, cnga3b, cnga4, cngb3.2, cplane2, cracr2aa, cracr2ab, dapk1, diras1b, diras2, dnajc27, dnm1a, dnm1b, dnm1l, dnm2a, dnm3a, dnm3b, eef1a1l1, eef1a1l3, eef2a.1, eef2a.2,
eef2b, eef2l2, eefsec, efl1, ehd2a, ehd3, ehd4, eif2s3, eif5b, eral1, gbp1, gbp2, gbp3, gbp4, gfm1, gfm2, gimap, gmppb, gnl3, gtpbp1, gtpbp10, gtpbp1l, gtpbp2a, gtpbp2b, gtpbp3,
gtpbp6, gtpbp8, guf1, gvin1l, gvin1l2, hbs1l, ifi44a8, ifi44f3, ifi44f4, irge4, irgf1, irgf3, irgq1, kras, lrrk1, lrrk2, lsg1, mfhas1, mfn1a, mfn1b, mfn2, mrasa, mrasb, mtg1, mtg2,
mxa, mxb, mxc, mxd, mxe, mxf, mxg, mxh, nkiras1, nkiras2, nme3, nras, ola1, opa1, pde6ha, rab11a, rab11al, rab13, rab14l, rab18b, rab19, rab1aa, rab20, rab21, rab25a,
rab26, rab27b, rab30, rab31, rab32b, rab33bb, rab34b, rab35a, rab38a, rab38b, rab38c, rab3b, rab3c, rab3da, rab3db, rab40b, rab41, rab42b, rab44, rab4a, rab4b, rab5aa, rab5b, rab6a, rab9b,
rabl2, rabl3, rabl6a, rabl6b, rac1l, ran, rap1ab, rap1b, rap2aa, rap2ab, rasd2a, rasd2b, rasef, rasef2, rasl10a, rasl11a, rasl11b, rasl12, rerg, rergla, rhoaa, rhoab, rhoac, rhobtb1, rhobtb2a,
rhobtb2b, rhobtb4, rhocb, rhoga, rhogc, rhoh, rhoj, rhot1a, rhot2, rhoua, rhoub, rnd1a, rnd2, rrad, rragcb, rragd, samhd1a, sar1aa, sec14l8, septin12, septin15, septin2, septin3, septin4a, septin4b,
septin5a, septin5b, septin6, septin7b, septin8a, septin8b, septin9a, septin9b, si:ch1073-165f9.2, si:ch1073-365p7.2, si:ch211-110e4.2, si:ch211-113e8.5, si:ch211-113e8.9, si:ch211-114n24.6, si:ch211-11k18.4, si:ch211-11n16.2, si:ch211-133l11.10, si:ch211-139n6.3, si:ch211-197g15.5, si:ch211-209n20.1, si:ch211-210p4.6, si:ch211-214j24.15, si:ch211-282j17.12, si:ch211-282j17.13, si:ch211-285c6.1,
si:ch211-285c6.4, si:ch73-170d6.2, si:ch73-171o20.1, si:ch73-308m11.1, si:dkey-110g7.8, si:dkey-120c6.5, si:dkey-13a21.4, si:dkey-16l2.16, si:dkey-175d9.2, si:dkey-185m8.2, si:dkey-187j14.1, si:dkey-187j14.4, si:dkey-1c7.3, si:dkey-204a24.11, si:dkey-23k10.5, si:dkey-32e23.4, si:dkey-34d22.2, si:dkey-58f10.6, si:dkey-73p2.2, si:dkey-85k7.12, si:dkey-88n24.11, si:dkeyp-30d6.2, si:dkeyp-59c12.1, si:dkeyp-67a8.4, si:dkeyp-69e1.8,
srla, srlb, srp54, srpra, sting1, suclg2, thg1l, trim23, tuba1b, tuba1c, tuba2, tuba4l, tubb1, tubb2b, tubb6, tube1, unm_sa1506, unm_sa911, urgcp, zgc:110286, zgc:112183, zgc:113625, zgc:122993, zgc:158270, zgc:158417,
zgc:171704, zgc:172065, zgc:172075, zgc:172091, zgc:172131, zgc:194443, zgc:55558, zgc:63587, zgc:64012, zgc:66473, zgc:77650, zmp:0000000527, zmp:0000000606, zmp:0000000845, zmp:0000000912, zmp:0000000951

Identifier: GO:0019001
Parent terms: is a purine nucleotide binding
Child terms with annotated genes: guanyl deoxyribonucleotide binding (1); guanyl ribonucleotide binding (303)
